sensory perception of itch
Homo sapiens, Gene Ontology annotations

A sensory perception which causes the desire or reflex to scratch.

Identifier: GO:0160025
Synonyms: pruritus
Parent terms: is a sensory perception
Aspect: biological process
Evidence codes: IDA direct assay; IEA electronic annotation; ISS sequence or structural similarity

Genes annotated directly (9):
- GNAQ (G protein subunit alpha q): involved in, IDA PMID:31500698; IDA PMID:39476841
- MRGPRX1 (MAS related GPR family member X1): involved in, IDA PMID:33358893; IDA PMID:36302898; IDA PMID:37347749; IDA PMID:37591889
- MRGPRX4 (MAS related GPR family member X4): involved in, IDA PMID:30657454; IDA PMID:31068464; IDA PMID:31500698; IDA PMID:38718132; 1 more
- SCN11A (sodium voltage-gated channel alpha subunit 11): involved in, IEA
- SULT2A1 (sulfotransferase family 2A member 1): involved in, IDA PMID:39476841
- PENK (proenkephalin): involved in, IDA PMID:11850634; IDA PMID:21593341; IDA PMID:31350433; IDA PMID:36302898; 2 more
- NMB (neuromedin B): involved in, ISS; IEA
- MRGPRD (MAS related GPR family member D): involved in, ISS; IEA
- CTSS (cathepsin S): involved in, IEA
